Organism: Mus musculus
Source: miEAA, GO Annotations indirect mature

microRNAs (6):
mmu-miR-15a-5p mmu-miR-1942 mmu-miR-335-3p mmu-miR-34b-5p mmu-miR-541-5p mmu-miR-712-5p

microRNA set: CDP-choline pathway (GO:0006657)
